GO term: peptide biosynthetic process
Species: Mus musculus
Database: Gene Ontology annotations
Description: The chemical reactions and pathways resulting in the formation of peptides, compounds of 2 or more (but usually less than 100) amino acids where the alpha carboxyl group of one is bound to the alpha amino group of another. This may include the translation of a precursor protein and its subsequent processing into a functional peptide.
Identifier: GO:0043043
Synonyms: peptide anabolism; peptide biosynthesis; peptide formation; peptide synthesis
Parent terms: is a peptide metabolic process; is a biosynthetic process
Child terms with annotated genes: antimicrobial peptide biosynthetic process (7); bradykinin biosynthetic process (2); nonribosomal peptide biosynthetic process (12)
Aspect: biological process
Evidence codes: IDA direct assay; IEA electronic annotation; ISO sequence orthology

Genes annotated directly (4):
- Dmd (dystrophin, muscular dystrophy): involved in, IEA; ISO
- Furin (furin, paired basic amino acid cleaving enzyme): involved in, IEA; ISO
- Pcsk1 (proprotein convertase subtilisin/kexin type 1): involved in, IDA PMID:8262946
- Pcsk5 (proprotein convertase subtilisin/kexin type 5): involved in, IDA PMID:18519639; IDA PMID:8468318; ISO

Further genes annotated to more specific terms (21):
Hagh Elane Gclc Bdh2 Slc1a2 Klk7 Mmp7 Cryaa Bloc1s6 Ggt1 Lgals6 Cndp2 Klk5 Fam3d Lgals4 Gclm Gss Slc1a1 Klk1b1 Mgst2 Aasdh
